cortical endoplasmic reticulum
Aspergillus nidulans FGSC A4, Gene Ontology annotations

A cortical network of highly dynamic tubules that are juxtaposed to the plasma membrane and undergo ring closure and tubule-branching movements.

Identifier: GO:0032541
Synonyms: cortical ER
Parent terms: is a endoplasmic reticulum tubular network; part of cell cortex
Child terms with annotated genes: cortical endoplasmic reticulum membrane (2)
Aspect: cellular component
Evidence codes: IBA biological aspect of ancestor; IEA electronic annotation

Genes annotated directly (6):
- ANIA_04992 (phospholipid:diacylglycerol acyltransferase): is active in, IEA
- sey1 (dynamin-like GTPase SEY1): located in, IEA
- ANIA_09149 (putative membrane bound C2 domain protein (vp115)): located in, IEA
- ANIA_04208 (putative sterol o-acyltransferase (APE2)): is active in, IEA
- ANIA_03841 (putative phosphoinositide phosphatase (Sac1)): located in, IEA
- ANIA_03424 (oxysterol-binding protein related protein OSH3): is active in, IBA | located in, IEA

Genes annotated directly: is active in, IBA (8):
ANIA_07571 ANIA_02215 ANIA_07165 ANIA_02477 ANIA_01382 sfh5 ANIA_06053 ANIA_03807

Further genes annotated to more specific terms (1):
- ANIA_04406 (putative integral ER membrane protein Scs2)
